Pathway: Selenium micronutrient network
Species: Rattus norvegicus
Database: Wikipathways, Enrichment Map gene sets
Identifier: WP1310

Genes (22):
- Fads1 (fatty acid desaturase 1)
- Tbxt (T-box transcription factor T)
- Gpx6 (glutathione peroxidase 6)
- Pnpo (pyridoxamine 5'-phosphate oxidase)
- Ptgds (prostaglandin D2 synthase)
- Mthfr (methylenetetrahydrofolate reductase)
- Fads2 (fatty acid desaturase 2)
- Sod1 (superoxide dismutase 1)
- mt-Co2 (cytochrome c oxidase II, mitochondrial)
- Xdh (xanthine dehydrogenase)
- Gpx3 (glutathione peroxidase 3)
- mt-Co1 (cytochrome c oxidase I, mitochondrial)
- Alox5 (arachidonate 5-lipoxygenase)
- Selenop (selenoprotein P)
- Cat (catalase)
- Ptgis (prostaglandin I2 synthase)
- Gpx1 (glutathione peroxidase 1)
- Tbxas1 (thromboxane A synthase 1)
- Selenok (selenoprotein K)
- Mtr (5-methyltetrahydrofolate-homocysteine methyltransferase)
- Gsr (glutathione-disulfide reductase)
- Kmo (kynurenine 3-monooxygenase)
